Organism: Homo sapiens
Source: Probes & Drugs

Targets (5):
- ESR1 (estrogen receptor 1): biochemical pActivity 6.62
- ESR2 (estrogen receptor 2): biochemical pActivity 7.92
- RMLD: biochemical pActivity 4.6
- SLC22A6 (solute carrier family 22 member 6): cellular pActivity 4.63
- SLC22A8 (solute carrier family 22 member 8): cellular pActivity 4.64

Compound: EFFUSOL
